Gene list: PMC8058711-thnov11p5831s5.xls-Sheet1-SsD Vs MYC TARGET V2 MYC
Species: Homo sapiens
Database: Enrichr library Rummagene transcription factors
Study: PMC8058711
Set type: gene sets mined from supplementary tables of open-access papers
Resource: https://rummagene.com/

Genes (24):
- AIMP2 (aminoacyl tRNA synthetase complex interacting multifunctional protein 2)
- CDK4 (cyclin dependent kinase 4)
- DCTPP1 (dCTP pyrophosphatase 1)
- DUSP2 (dual specificity phosphatase 2)
- EXOSC5 (exosome component 5)
- FARSA (phenylalanyl-tRNA synthetase subunit alpha)
- FASTKD4 (FASTK mitochondrial RNA regulator 4)
- GRWD1 (glutamate rich WD repeat containing 1)
- MAP3K6 (mitogen-activated protein kinase kinase kinase 6)
- MCM5 (minichromosome maintenance complex component 5)
- MRTO4 (MRT4 homolog, ribosome maturation factor)
- NOC4L (nucleolar complex associated 4 homolog)
- NPM1 (nucleophosmin 1)
- PES1 (pescadillo ribosomal biogenesis factor 1)
- PHB1 (prohibitin 1)
- PLK1 (polo like kinase 1)
- PPAN (peter pan homolog)
- PPAN-P2RY11 (PPAN-P2RY11 readthrough)
- PUS1 (pseudouridine synthase 1)
- RRP9 (ribosomal RNA processing 9, U3 small nucleolar RNA binding protein)
- SLC19A1 (solute carrier family 19 member 1)
- SRM (spermidine synthase)
- TMEM97 (transmembrane protein 97)
- WDR74 (WD repeat domain 74)
